Organism: Homo sapiens
Source: Harmonizome dataset TISSUES Text-mining Tissue Protein Expression Evidence Scores
Set type: tissue
Association: protein-tissue associations from automated text-mining of biomedical literature
Measurement: association by text-mining

Genes (472):
TGFB1, ALK, FN1, CCN2, SMAD2, CD34, CALD1, CD68, SMAD3, EDA, TNC, MMP2, SMAD7, SMTN, TIMP1, CDH1, S100A4, TAGLN, FGF19, TBX1, FGF2, PDGFB, SRF, MYH11, MYOCD,
MMP1, PCNA, MMP9, HBA1, HBA2, FBLN2, ACTA1, COL1A2, TSC2, SPP1, F8, DCN, SERPINH1, CDH11, AKT1, MRTFA, NOX4, CLTC, MMP3, PPFIBP1, TGFB2, MMP14, TPM3, GJA1, TIMP2,
TPM4, PDGFRA, MMP13, TNF, THY1, KERA, CCL2, PPARG, RANBP2, VEGFA, RGPD3, BGN, EDN1, IL1B, COL1A1, CXCL12, PTGS2, CD44, TGFBR1, LTBP1, SERPINE1, GJB6, VCAN, PDGFRB, BMP7,
CDH2, ACTA2, CLIC4, PLAU, EML4, FAM180A, TIMP3, IGF1, LGALS3, MMP7, JUN, IGFBP5, GLIPR2, TRIM23, IL6, ACE, FGF1, S100A9, TP53, DDR2, CNN1, LUM, MTOR, DNM2, LOX,
TGFB3, MYOG, MYOD1, GLI2, IL33, RBP1, CD163, PLG, KRT7, TGFBR2, SMAD4, STX2, ILK, VWF, MET, PDPN, INIP, FOXO4, MRC2, VCL, MBTPS1, PDGFD, CASP3, SPARC, DES,
MB, SEMA5A, MIB1, STAT3, NES, CSRP2, MMP12, GFAP, FIBIN, THBS1, NREP, MAPK14, PTCH1, COL3A1, CDSN, KRT19, YBX1, SPHK1, SHH, IGF2, GLI1, S1PR3, CMA1, LTBP4, MAPK3,
DNTT, JAG1, MSX2, ABCB4, CYGB, RGPD1, BMP2, EDNRA, LYZ, HHIP, TJAP1, KRT8, IL1A, HGF, AEBP1, IHH, SLC25A16, DECR1, ACTG1, NGF, FGF10, FGF7, BMP4, FBN1, MMP25,
ACTB, PALLD, IL17A, PURB, FZD2, NGFR, HAS2, ENO2, ITGAM, AGER, FOXD2, FAP, MDM2, MAPK8, CORIN, TPM1, CCND1, STAT1, ALPG, CCN4, ALPP, ALPL, FSCN3, SMO, EWSR1,
GLP2R, TIMP4, FSCN2, SLC25A40, COL12A1, F2RL1, RETNLB, CAV1, S1PR2, PROM1, KCND2, SEBOX, RXFP1, ELN, ALB, WNT10B, WNT3A, TGFB1I1, NAB2, MKI67, NPM1, TCF20, KNG1, STAT6, VIM,
KRT14, ESR1, GLB1, FHL2, TOMM5, TLR4, B3GAT1, SNX8, WT1, VEGFC, CTF1, HAVCR1, CXCL5, KIT, BAX, RAC3, NOTCH1, EGR1, RAC1, NOS3, CSF2, CD4, PGM1, ID1, MESP1,
NDN, WNT7B, EGFR, LEP, BRDT, KRT5, TJP1, NLRP8, PDE5A, PDGFC, KDR, AREG, PTHLH, VCAM1, DKK1, ATIC, TFG, MLANA, PTPRC, CDKN1A, ROCK2, CXCL10, XYLT2, NFKBIA, TSC1,
COQ8A, CDKN2A, SDC1, GREM1, WNT5A, CCN1, BGLAP, SYP, CTHRC1, CTNNB1, HDAC9, DPP4, KRT3, CCR2, RUNX2, CD248, KRT12, NOTCH3, MIR145, CCL7, IL13, FLT1, ITGB1, SEPTIN4, MYBPC2,
ANGPT1, FST, EIF2AK3, SRSF10, MCAM, PTPRU, MMRN2, FGFR1, LDLR, CCL5, AGT, POSTN, FMOD, MYOM2, IL10, GSN, MECP2, PYM1, EDNRB, PTEN, HMOX1, MIA2, HMGB1, PTGER4, FSCN1,
MAP3K2, REN, BAMBI, MMP11, VEGFD, MYH9, NOTCH4, JUND, CARS1, FERMT1, ID2, CXCL1, NOX1, KCNIP4, SOX10, ROS1, SDC2, PDGFA, SEC31A, MAP3K8, EDN3, MCHR1, CLIC3, TSPO, CDH5,
HBEGF, CALB2, BSG, GJA5, PXN, PGR, MIA3, PELP1, MYBPC3, TOX2, FOSL2, MBNL3, HMGA2, LGALS1, IFNA6, COL6A3, OCLN, SRC, TFE3, MYLK3, XYLT1, PAK2, SMAD6, TMSB4X, CXCL6,
F2R, PLIN2, TNFRSF11B, IL4, DMKN, JAK2, TTN, HIF1A, MYLK, PTPRO, P2RY6, KCNJ2, PTN, SPOCK3, CYP2E1, CCL13, CLIC2, NCOA2, CHGA, COL14A1, NPC2, MMP28, TLR2, MIR21, LAMB2,
THBS2, SMUG1, LHX3, ECE1, MPV17, KRT18, P4HA2, P2RX3, CREG1, CXCL14, TGFBR3, PTGES, SNTG1, PEX16, MYH6, ITGA11, LTBP3, ACVRL1, NPPC, EPSTI1, SFTPB, TNFRSF12A, TRPM7, LCN2, HDAC8,
CTSS, LMCD1, F11R, FGFR2, NEB, ANXA5, ESAM, LTBP2, PRSS23, ICAM1, CNN2, NR0B2, CDH22, AR, CYSLTR1, RASAL1, COMP, METAP2, WNT5B, PKD1P6, CXCL8, TMPRSS2, FGFR3, LYVE1, MSR1,
CNN3, APOE, NRAS, MFAP4, CFL1, HEATR6, VSX1, NOTCH2, LRP6, FOXF1, NFE2L2, BDKRB2, HDAC4, PTPRF, CXCR4, NPAS1, FZD1, MYL12A, TRPC1, SI, PKD1, NOG

Gene set: myofibroblast
An atypical fibroblast combining the ultrastructural features of a fibroblast and a smooth muscle cell; it has a highly irregular nucleus, a large amount of rough endoplasmic reticulum, and a dense collection of myofilaments. (BRENDA Tissue and Enzyme Source Ontology, BTO_0001946)
